Relations of Homo sapiens CDC73 in MSigDB transcription factor motif sets, through Pathway Commons

CDC73 has its expression controlled by EGR1; EGR2; EGR3; GTF3A; MYOD1; NR1H3; PAX4; SP3; TCF3; TFAP2C; TFDP1; TP53.